# Hematopoietic cell lineage

Organism: Homo sapiens
Source: miEAA, KEGG mature

microRNAs (855):
hsa-miR-3910 hsa-miR-5006-3p hsa-miR-4723-5p hsa-miR-4735-3p hsa-miR-4689 hsa-miR-3121-3p hsa-miR-450a-1-3p hsa-miR-3689b-3p hsa-miR-6131 hsa-miR-6832-3p hsa-miR-412-3p hsa-miR-10a-3p hsa-miR-520a-5p hsa-miR-4720-3p hsa-miR-136-3p hsa-miR-3928-3p hsa-miR-20b-3p hsa-miR-6089 hsa-miR-605-3p hsa-miR-1293 hsa-miR-1253 hsa-miR-576-5p hsa-miR-485-5p hsa-miR-3126-3p hsa-miR-4495
hsa-miR-7112-5p hsa-miR-4483 hsa-miR-4781-3p hsa-miR-3190-3p hsa-miR-532-5p hsa-miR-6870-5p hsa-miR-455-3p hsa-miR-3156-3p hsa-miR-302b-5p hsa-miR-6894-3p hsa-let-7c-5p hsa-miR-4732-5p hsa-miR-6891-5p hsa-miR-328-5p hsa-miR-4531 hsa-miR-1233-3p hsa-miR-6805-5p hsa-miR-5684 hsa-miR-19b-3p hsa-miR-6756-3p hsa-miR-130a-3p hsa-miR-920 hsa-miR-4524a-3p hsa-miR-4474-3p hsa-miR-6500-3p
hsa-miR-608 hsa-miR-5001-3p hsa-miR-7856-5p hsa-let-7b-5p hsa-miR-4305 hsa-miR-6872-3p hsa-miR-5691 hsa-miR-223-5p hsa-miR-7108-5p hsa-miR-6070 hsa-miR-6128 hsa-miR-766-5p hsa-miR-29b-2-5p hsa-miR-4666a-3p hsa-miR-210-3p hsa-miR-191-5p hsa-miR-3912-5p hsa-miR-4722-3p hsa-miR-3155b hsa-miR-4694-5p hsa-miR-1228-3p hsa-miR-4511 hsa-miR-6740-5p hsa-miR-3911 hsa-miR-1272
hsa-miR-1229-3p hsa-miR-4684-5p hsa-miR-6745 hsa-miR-6859-5p hsa-miR-6499-3p hsa-miR-1267 hsa-miR-3677-5p hsa-miR-3187-3p hsa-miR-30d-5p hsa-miR-34c-5p hsa-miR-548x-5p hsa-miR-6515-3p hsa-miR-181b-5p hsa-miR-5699-3p hsa-miR-4477b hsa-miR-661 hsa-miR-616-3p hsa-miR-6741-3p hsa-miR-3916 hsa-miR-8062 hsa-miR-4465 hsa-miR-520d-3p hsa-miR-6867-3p hsa-miR-629-3p hsa-miR-567
hsa-miR-4300 hsa-miR-6785-5p hsa-miR-18b-5p hsa-miR-3664-3p hsa-miR-6504-3p hsa-miR-4772-5p hsa-miR-124-5p hsa-miR-146b-5p hsa-miR-190b-5p hsa-miR-6509-5p hsa-miR-6754-3p hsa-miR-216a-3p hsa-miR-488-5p hsa-miR-2117 hsa-miR-4786-3p hsa-miR-1321 hsa-miR-4505 hsa-miR-519e-5p hsa-miR-382-3p hsa-miR-140-3p hsa-miR-4670-5p hsa-miR-5004-3p hsa-let-7f-1-3p hsa-miR-526b-3p hsa-miR-3927-3p
hsa-miR-3978 hsa-miR-6754-5p hsa-miR-548n hsa-miR-3692-3p hsa-miR-92a-1-5p hsa-miR-3614-5p hsa-miR-3191-5p hsa-miR-1537-3p hsa-miR-2276-5p hsa-miR-5697 hsa-miR-6124 hsa-miR-4460 hsa-miR-4667-3p hsa-miR-4252 hsa-miR-4513 hsa-miR-143-5p hsa-miR-125a-3p hsa-miR-765 hsa-miR-429 hsa-miR-187-3p hsa-miR-6875-3p hsa-miR-665 hsa-miR-6855-3p hsa-miR-3121-5p hsa-miR-3065-3p
hsa-miR-6761-5p hsa-miR-1236-3p hsa-miR-3915 hsa-miR-3171 hsa-miR-664b-5p hsa-miR-29a-3p hsa-miR-377-3p hsa-miR-6833-5p hsa-miR-141-5p hsa-miR-4635 hsa-miR-4685-3p hsa-miR-4301 hsa-miR-362-3p hsa-miR-579-3p hsa-miR-92b-3p hsa-miR-4330 hsa-miR-5580-5p hsa-miR-7-5p hsa-miR-188-5p hsa-miR-24-3p hsa-miR-4458 hsa-miR-5580-3p hsa-miR-1277-5p hsa-miR-3122 hsa-miR-10b-5p
hsa-miR-3148 hsa-miR-4524b-3p hsa-miR-6842-3p hsa-miR-4728-5p hsa-miR-4500 hsa-miR-6729-3p hsa-miR-31-5p hsa-miR-5695 hsa-miR-432-3p hsa-miR-3622a-3p hsa-miR-548h-3p hsa-miR-149-5p hsa-miR-497-3p hsa-miR-3120-3p hsa-miR-3173-3p hsa-miR-7162-3p hsa-miR-30b-3p hsa-miR-22-5p hsa-miR-4650-5p hsa-miR-548as-3p hsa-miR-664b-3p hsa-miR-1182 hsa-miR-6770-5p hsa-let-7g-5p hsa-miR-3185
hsa-miR-4802-3p hsa-miR-3913-5p hsa-miR-205-5p hsa-miR-5582-5p hsa-miR-6766-5p hsa-miR-4478 hsa-miR-6829-3p hsa-miR-3135b hsa-miR-4739 hsa-miR-93-5p hsa-miR-375-3p hsa-miR-1184 hsa-miR-548j-3p hsa-miR-30a-5p hsa-miR-4673 hsa-miR-7111-3p hsa-miR-6894-5p hsa-miR-619-5p hsa-miR-1915-3p hsa-miR-3176 hsa-miR-1238-3p hsa-miR-4756-5p hsa-miR-3682-3p hsa-miR-590-5p hsa-miR-1273h-5p
hsa-miR-3714 hsa-miR-548s hsa-miR-16-5p hsa-miR-6813-3p hsa-miR-196b-5p hsa-miR-19b-2-5p hsa-miR-103a-3p hsa-miR-1247-3p hsa-miR-7-2-3p hsa-miR-17-3p hsa-miR-5088-3p hsa-miR-3681-3p hsa-miR-3153 hsa-miR-6779-5p hsa-miR-4638-5p hsa-miR-3136-5p hsa-miR-6846-5p hsa-miR-383-3p hsa-miR-548ac hsa-miR-6773-5p hsa-miR-221-3p hsa-miR-2114-5p hsa-miR-744-5p hsa-miR-524-5p hsa-miR-331-3p
hsa-miR-199a-5p hsa-miR-4510 hsa-miR-5010-5p hsa-miR-4691-5p hsa-miR-627-3p hsa-miR-376c-3p hsa-miR-130b-3p hsa-miR-505-3p hsa-miR-3609 hsa-miR-335-3p hsa-miR-5692a hsa-miR-4287 hsa-miR-30a-3p hsa-miR-3688-5p hsa-miR-8064 hsa-miR-7847-3p hsa-miR-4726-5p hsa-miR-1255b-5p hsa-miR-548ay-3p hsa-miR-5703 hsa-miR-22-3p hsa-miR-548m hsa-miR-5688 hsa-miR-4421 hsa-miR-8081
hsa-miR-6827-5p hsa-miR-6086 hsa-miR-4780 hsa-miR-202-3p hsa-miR-548ah-5p hsa-miR-548aq-3p hsa-miR-32-5p hsa-miR-6762-3p hsa-miR-3941 hsa-miR-4482-5p hsa-miR-875-5p hsa-miR-525-5p hsa-miR-34a-5p hsa-miR-381-3p hsa-miR-4525 hsa-miR-515-5p hsa-miR-5584-5p hsa-miR-6501-5p hsa-miR-6747-3p hsa-miR-519d-3p hsa-miR-6784-5p hsa-miR-330-3p hsa-miR-190a-3p hsa-miR-4469 hsa-miR-19a-3p
hsa-miR-1262 hsa-miR-6837-3p hsa-miR-6832-5p hsa-miR-1914-3p hsa-miR-548az-5p hsa-miR-6792-3p hsa-miR-6848-5p hsa-miR-4668-5p hsa-miR-548aw hsa-miR-7159-5p hsa-miR-335-5p hsa-miR-371a-5p hsa-miR-7844-5p hsa-miR-300 hsa-miR-4789-5p hsa-miR-1224-5p hsa-miR-21-5p hsa-miR-454-5p hsa-miR-302d-3p hsa-miR-106b-5p hsa-miR-4772-3p hsa-miR-6734-5p hsa-miR-128-3p hsa-miR-549a-3p hsa-miR-1225-3p
hsa-miR-6738-5p hsa-miR-5696 hsa-miR-5590-5p hsa-miR-6849-3p hsa-miR-5589-3p hsa-miR-6836-3p hsa-miR-29c-3p hsa-miR-616-5p hsa-miR-4263 hsa-miR-30b-5p hsa-miR-3184-5p hsa-miR-4659b-5p hsa-miR-6895-3p hsa-miR-4279 hsa-miR-891b hsa-miR-942-5p hsa-miR-145-5p hsa-miR-3065-5p hsa-miR-3612 hsa-let-7b-3p hsa-miR-148b-3p hsa-miR-4727-3p hsa-miR-223-3p hsa-miR-218-5p hsa-miR-6818-3p
hsa-miR-4468 hsa-let-7a-3p hsa-miR-5702 hsa-miR-5000-5p hsa-miR-4774-5p hsa-miR-126-5p hsa-miR-20b-5p hsa-miR-6724-5p hsa-miR-4506 hsa-miR-4282 hsa-miR-329-3p hsa-miR-148a-5p hsa-miR-6826-3p hsa-miR-4645-3p hsa-miR-509-5p hsa-miR-548d-3p hsa-miR-1287-5p hsa-miR-877-3p hsa-miR-542-3p hsa-miR-3124-3p hsa-miR-6790-3p hsa-miR-198 hsa-miR-4778-5p hsa-miR-188-3p hsa-miR-924
hsa-miR-4716-3p hsa-miR-29b-1-5p hsa-miR-331-5p hsa-miR-431-5p hsa-miR-1251-3p hsa-miR-204-5p hsa-miR-3160-5p hsa-miR-6508-5p hsa-miR-449b-5p hsa-miR-148a-3p hsa-miR-3667-3p hsa-miR-7111-5p hsa-miR-4418 hsa-miR-450b-3p hsa-miR-4529-5p hsa-miR-3674 hsa-miR-222-5p hsa-miR-4516 hsa-miR-346 hsa-miR-181a-5p hsa-miR-7158-3p hsa-miR-181d-5p hsa-miR-6844 hsa-miR-3183 hsa-miR-3130-5p
hsa-miR-510-3p hsa-miR-7160-5p hsa-miR-186-5p hsa-miR-539-3p hsa-miR-4329 hsa-miR-298 hsa-miR-7973 hsa-miR-593-3p hsa-miR-514b-5p hsa-miR-2467-3p hsa-miR-6778-3p hsa-miR-5192 hsa-miR-937-5p hsa-miR-3194-3p hsa-miR-4795-3p hsa-miR-4659a-5p hsa-miR-6892-3p hsa-miR-297 hsa-miR-451a hsa-miR-367-5p hsa-miR-192-5p hsa-miR-3116 hsa-miR-6726-5p hsa-miR-6764-5p hsa-miR-6516-3p
hsa-miR-4713-5p hsa-miR-221-5p hsa-miR-597-3p hsa-miR-6881-3p hsa-miR-769-3p hsa-miR-520c-3p hsa-miR-7977 hsa-miR-4278 hsa-miR-339-5p hsa-miR-3619-3p hsa-miR-570-3p hsa-miR-495-3p hsa-miR-30c-2-3p hsa-miR-3137 hsa-miR-506-3p hsa-miR-1295b-5p hsa-miR-6790-5p hsa-miR-636 hsa-miR-199b-5p hsa-miR-16-1-3p hsa-miR-363-5p hsa-miR-6838-5p hsa-miR-1301-3p hsa-miR-7106-5p hsa-miR-98-3p
hsa-miR-4701-3p hsa-miR-6716-5p hsa-miR-215-5p hsa-miR-4726-3p hsa-miR-944 hsa-miR-181c-5p hsa-miR-8485 hsa-miR-3922-3p hsa-miR-664a-3p hsa-miR-92a-3p hsa-miR-101-3p hsa-miR-5584-3p hsa-miR-6884-3p hsa-miR-449a hsa-miR-4441 hsa-miR-30c-5p hsa-miR-548ae-3p hsa-miR-379-5p hsa-miR-548c-3p hsa-miR-6511a-5p hsa-miR-5787 hsa-miR-502-5p hsa-miR-328-3p hsa-miR-142-3p hsa-miR-5693
hsa-miR-182-3p hsa-miR-4752 hsa-miR-519d-5p hsa-miR-769-5p hsa-miR-4755-5p hsa-miR-146a-3p hsa-miR-6858-5p hsa-miR-3689c hsa-miR-548g-5p hsa-miR-1227-3p hsa-miR-548aj-3p hsa-miR-4642 hsa-miR-15a-5p hsa-miR-644a hsa-miR-513b-3p hsa-miR-508-5p hsa-miR-873-5p hsa-miR-3175 hsa-miR-203a-3p hsa-miR-6732-5p hsa-miR-5591-5p hsa-miR-98-5p hsa-miR-30d-3p hsa-miR-8067 hsa-miR-4705
hsa-miR-4257 hsa-miR-6797-5p hsa-miR-195-5p hsa-let-7f-5p hsa-miR-6831-5p hsa-miR-30c-1-3p hsa-miR-3158-5p hsa-miR-1972 hsa-miR-27b-3p hsa-miR-373-3p hsa-miR-520e-3p hsa-miR-649 hsa-miR-4640-5p hsa-miR-3074-5p hsa-miR-6833-3p hsa-miR-6727-3p hsa-miR-149-3p hsa-miR-5698 hsa-miR-4695-5p hsa-miR-6788-5p hsa-miR-1304-3p hsa-miR-511-3p hsa-miR-1277-3p hsa-miR-142-5p hsa-miR-3180-5p
hsa-miR-4433a-3p hsa-miR-4652-3p hsa-miR-6755-5p hsa-miR-744-3p hsa-miR-3652 hsa-miR-6821-3p hsa-miR-4786-5p hsa-miR-4643 hsa-miR-520b-3p hsa-miR-1260a hsa-miR-4799-5p hsa-miR-3127-3p hsa-miR-1250-3p hsa-miR-548z hsa-miR-211-5p hsa-miR-193b-3p hsa-miR-887-5p hsa-miR-3613-3p hsa-miR-503-3p hsa-miR-6868-3p hsa-miR-8052 hsa-miR-26b-5p hsa-miR-199b-3p hsa-miR-4672 hsa-miR-1299
hsa-miR-6794-5p hsa-miR-301a-5p hsa-miR-3125 hsa-miR-6513-3p hsa-miR-486-3p hsa-miR-365a-5p hsa-miR-1255a hsa-miR-125a-5p hsa-miR-153-5p hsa-miR-484 hsa-miR-4504 hsa-miR-370-3p hsa-miR-942-3p hsa-miR-18a-5p hsa-miR-6846-3p hsa-miR-455-5p hsa-miR-4266 hsa-miR-877-5p hsa-miR-708-5p hsa-miR-4490 hsa-miR-7-1-3p hsa-miR-1252-5p hsa-miR-520a-3p hsa-miR-9-5p hsa-miR-19b-1-5p
hsa-miR-1976 hsa-miR-216a-5p hsa-miR-4320 hsa-miR-4539 hsa-miR-155-3p hsa-miR-6859-3p hsa-miR-4724-5p hsa-miR-410-3p hsa-miR-3929 hsa-miR-552-5p hsa-miR-27a-3p hsa-miR-548t-5p hsa-miR-106a-5p hsa-miR-377-5p hsa-miR-144-5p hsa-miR-302b-3p hsa-miR-4776-3p hsa-miR-4430 hsa-miR-4731-5p hsa-miR-3925-5p hsa-miR-3144-3p hsa-miR-603 hsa-miR-30e-5p hsa-miR-650 hsa-miR-146a-5p
hsa-miR-6817-3p hsa-miR-4658 hsa-miR-503-5p hsa-miR-122-5p hsa-miR-630 hsa-miR-670-3p hsa-miR-6756-5p hsa-miR-4284 hsa-miR-3622b-5p hsa-let-7c-3p hsa-miR-527 hsa-miR-5585-5p hsa-miR-638 hsa-miR-7156-3p hsa-miR-4804-3p hsa-miR-5194 hsa-miR-361-3p hsa-miR-7151-3p hsa-miR-4733-5p hsa-miR-6866-3p hsa-miR-4693-3p hsa-miR-371b-5p hsa-miR-424-5p hsa-miR-4768-3p hsa-miR-5739
hsa-miR-302d-5p hsa-miR-147a hsa-miR-6787-3p hsa-miR-1297 hsa-miR-548x-3p hsa-miR-3938 hsa-miR-4434 hsa-miR-4768-5p hsa-miR-124-3p hsa-miR-4438 hsa-miR-6732-3p hsa-miR-6871-5p hsa-miR-520f-3p hsa-miR-184 hsa-miR-1827 hsa-miR-4729 hsa-miR-132-3p hsa-miR-6769b-3p hsa-miR-4738-3p hsa-miR-6744-5p hsa-miR-6736-5p hsa-miR-6884-5p hsa-miR-7110-3p hsa-miR-656-3p hsa-miR-1237-3p
hsa-miR-5680 hsa-miR-6731-5p hsa-miR-6798-3p hsa-miR-3155a hsa-miR-216b-3p hsa-miR-4723-3p hsa-miR-604 hsa-miR-5197-5p hsa-miR-2277-3p hsa-miR-372-3p hsa-miR-4457 hsa-miR-3686 hsa-miR-548am-3p hsa-miR-301b-5p hsa-miR-1304-5p hsa-miR-653-5p hsa-miR-6090 hsa-miR-6733-5p hsa-miR-302a-3p hsa-miR-518a-5p hsa-miR-6809-3p hsa-miR-6883-5p hsa-miR-452-5p hsa-miR-302c-3p hsa-miR-6890-3p
hsa-miR-6513-5p hsa-miR-3200-3p hsa-miR-19a-5p hsa-let-7e-5p hsa-miR-20a-5p hsa-miR-32-3p hsa-miR-7113-3p hsa-miR-6807-5p hsa-miR-6885-3p hsa-miR-15b-5p hsa-miR-583 hsa-miR-137-3p hsa-miR-125b-5p hsa-miR-1910-3p hsa-miR-3924 hsa-miR-6856-3p hsa-miR-6791-3p hsa-miR-4439 hsa-miR-373-5p hsa-miR-150-5p hsa-miR-26a-5p hsa-miR-548ah-3p hsa-miR-376b-3p hsa-miR-7154-3p hsa-miR-5011-5p
hsa-miR-466 hsa-miR-3919 hsa-miR-520d-5p hsa-miR-6808-3p hsa-miR-6130 hsa-miR-200a-3p hsa-miR-4695-3p hsa-miR-197-5p hsa-miR-152-3p hsa-miR-4302 hsa-miR-4270 hsa-miR-6887-3p hsa-miR-3529-5p hsa-miR-1468-3p hsa-miR-6734-3p hsa-miR-504-3p hsa-miR-203a-5p hsa-miR-6780a-3p hsa-miR-610 hsa-miR-574-5p hsa-miR-5582-3p hsa-miR-34b-3p hsa-miR-6516-5p hsa-miR-190a-5p hsa-miR-7843-3p
hsa-miR-4644 hsa-miR-3132 hsa-miR-152-5p hsa-miR-4530 hsa-miR-6780a-5p hsa-miR-548bb-3p hsa-miR-1288-5p hsa-miR-3190-5p hsa-miR-5590-3p hsa-miR-130b-5p hsa-miR-4537 hsa-miR-3684 hsa-miR-4489 hsa-miR-8084 hsa-let-7a-5p hsa-miR-4645-5p hsa-miR-647 hsa-miR-155-5p hsa-miR-5189-3p hsa-miR-2052 hsa-miR-1307-3p hsa-miR-485-3p hsa-miR-539-5p hsa-miR-107 hsa-miR-4793-5p
hsa-miR-5196-3p hsa-miR-6857-3p hsa-miR-326 hsa-miR-181d-3p hsa-miR-627-5p hsa-miR-423-5p hsa-miR-6133 hsa-miR-365a-3p hsa-miR-4763-5p hsa-miR-30e-3p hsa-miR-10a-5p hsa-miR-4740-3p hsa-miR-3622b-3p hsa-miR-197-3p hsa-let-7d-5p hsa-miR-875-3p hsa-miR-376a-3p hsa-miR-338-3p hsa-miR-4713-3p hsa-miR-342-3p hsa-miR-302e hsa-miR-631 hsa-miR-219a-1-3p hsa-miR-548at-3p hsa-miR-4251
hsa-miR-3662 hsa-miR-8063 hsa-miR-1207-5p hsa-miR-4779 hsa-miR-4678 hsa-miR-183-5p hsa-miR-6825-5p hsa-miR-218-1-3p hsa-miR-199a-3p hsa-miR-340-5p hsa-miR-7704 hsa-miR-548aj-5p hsa-miR-3199 hsa-miR-6805-3p hsa-miR-1248 hsa-miR-651-3p hsa-miR-1249-5p hsa-miR-1292-3p hsa-miR-192-3p hsa-miR-4755-3p hsa-miR-8085 hsa-miR-365b-5p hsa-miR-372-5p hsa-miR-4653-5p hsa-miR-4775
hsa-miR-497-5p hsa-miR-4753-3p hsa-miR-185-5p hsa-miR-623 hsa-miR-505-5p hsa-miR-6739-5p hsa-miR-6508-3p hsa-miR-6079 hsa-miR-509-3-5p hsa-miR-589-5p hsa-let-7i-5p hsa-miR-330-5p hsa-miR-23a-3p hsa-miR-6799-5p hsa-miR-659-3p hsa-miR-5588-3p hsa-miR-196a-3p hsa-miR-222-3p hsa-miR-1912-3p hsa-miR-29b-3p hsa-miR-889-5p hsa-miR-4423-5p hsa-miR-448 hsa-miR-6893-3p hsa-miR-3659
hsa-miR-548f-5p hsa-miR-708-3p hsa-miR-6873-3p hsa-miR-887-3p hsa-miR-6853-3p hsa-miR-513c-5p hsa-miR-4306 hsa-miR-5047 hsa-miR-517-5p hsa-miR-3661 hsa-miR-143-3p hsa-miR-4528 hsa-miR-4760-3p hsa-miR-136-5p hsa-miR-580-3p hsa-miR-3921 hsa-miR-6129 hsa-miR-3689a-3p hsa-miR-4496 hsa-miR-320a-3p hsa-miR-4781-5p hsa-miR-1260b hsa-miR-1-3p hsa-miR-642a-5p hsa-miR-17-5p
hsa-miR-3926 hsa-miR-7846-3p hsa-miR-4470 hsa-miR-6840-3p hsa-miR-6127
